microRNA set: regulation of phosphatidylinositol 3-kinase signaling (GO:0014066)
Species: Mus musculus
Database: miEAA, GO Annotations indirect mature

microRNAs (54):
mmu-miR-1194, mmu-miR-122-5p, mmu-miR-129-5p, mmu-miR-133a-3p, mmu-miR-141-3p, mmu-miR-149-5p, mmu-miR-15a-5p, mmu-miR-1942, mmu-miR-1943-5p, mmu-miR-1966-5p, mmu-miR-19b-3p, mmu-miR-200a-3p, mmu-miR-223-3p, mmu-miR-290a-5p, mmu-miR-292a-5p, mmu-miR-297a-5p, mmu-miR-3077-3p, mmu-miR-3087-3p, mmu-miR-3088-3p, mmu-miR-30a-5p, mmu-miR-30c-5p, mmu-miR-30e-5p, mmu-miR-342-3p, mmu-miR-344d-3p, mmu-miR-344e-3p,
mmu-miR-3471, mmu-miR-3475-3p, mmu-miR-34b-5p, mmu-miR-369-3p, mmu-miR-374b-5p, mmu-miR-374c-5p, mmu-miR-377-3p, mmu-miR-410-3p, mmu-miR-433-3p, mmu-miR-466d-5p, mmu-miR-466f, mmu-miR-466f-5p, mmu-miR-466h-5p, mmu-miR-466i-5p, mmu-miR-466j, mmu-miR-466k, mmu-miR-466l-5p, mmu-miR-466m-5p, mmu-miR-466n-5p, mmu-miR-467e-5p, mmu-miR-467h, mmu-miR-5101, mmu-miR-511-3p, mmu-miR-5114, mmu-miR-5133,
mmu-miR-669m-5p, mmu-miR-677-5p, mmu-miR-741-3p, mmu-miR-9-5p
